Transcription factor: TRIM37 (tripartite motif containing 37)
Species: Homo sapiens
Database: TransmiR v3, ChIP-seq

Level 2: binding at a promoter supported by high-throughput data (1):
hsa-mir-21
